Gene set: regulation of meiotic nuclear division (GO:0040020)
Species: Drosophila melanogaster
Database: FlyEnrichr library GO Biological Process GeneRIF Predicted zscore
Set type: genes predicted for the term from their co-expression with genes already linked to it

Genes (23):
- Ada2b (transcriptional Adaptor 2b)
- ana2 (anastral spindle 2)
- asl (asterless)
- bam (bag of marbles)
- Cdk2 (Cyclin-dependent kinase 2)
- CycA (Cyclin A)
- CycD (Cyclin D)
- CycE (Cyclin E)
- dup (double parked)
- elg1 (enhanced level of genomic instability 1)
- Grip71 (Grip71)
- gwl (greatwall)
- Klp67A (Kinesin-like protein at 67A)
- lok (loki)
- Marcal1 (Marcal1)
- Mcm10 (Minichromosome maintenance 10)
- mu2 (mutator 2)
- nopo (no poles)
- phr6-4 ((6-4)-photolyase)
- polybromo (polybromo)
- rig (rigor mortis)
- Sas-6 (Spindle assembly abnormal 6)
- Sse (Separase)
